PITX1 (paired like homeodomain 1)
Homo sapiens, ChEA3 tissue library, upper GI

Content: genes co-expressed with the factor in samples of this tissue

Co-expressed genes (300):
TGM1, NCCRP1, GLTP, MAB21L4, RHCG, CRYBG2, RNF225, TRIM29, OTOP3, GJB2, SLURP1, EVPL, GJB6, AQP3, GRHL3, TTC22, CDCA4P2, PCED1CP, PGLYRP3, A2ML1, PLA2G3, CA12, ZFYVE9P2, PRSS27, VSIG10L,
SLC6A1, KRT6A, LYPD3, ADH7, CYSRT1, KRT6C, S100A9, AC079448.1, DSP, DSC2, GRHL1, FGFR3, PPL, IL1RN, AC011513.3, KRT13, KRT15, XG, PI3, GAPDHP54, LYNX1, TMEM154, DSG3, GNA15, SPTLC1P5,
IVL, SDC1, GSDMC, RP11-927P21.4, RP11-241F15.9, KRT6B, PKP3, GS1-54N10.1, SULT2B1, RAPGEFL1, RHOV, GPR15LG, FAT2, SBSN, KLK11, ALOX15B, SNX18P13, RP11-61D1.2, MUC21, NIBAN2, RASAL1, AC087651.1, RP11-46I1.2, SPRR1A, SACK1C,
UGT1A7, ALDH3A1, TGM3, UBE2FP2, MPZL2, DENND2C, RP11-380I10.3, KRT16P1, NHERF1, SPTBN2, TMPRSS11D, OSBPL9P4, UPK3BL1, SUSD4, LGALS7B, DSC3, N4BP3, ALS2CL, KLK13, AC005626.3, FRG2HP, OR8R1P, SFN, DUOX1, CERS3,
UGT1A5, TMPRSS11A, ZNF750, RP11-757O6.6, RP3-363L9.1, PROM2, FABP12, PLEKHM1, EPS8L1, PERP, CRYBG1, ATP6V0CP1, TRAJ31, RP11-155N3.4, S100A16, KLK7, ZBTB7C, SPRR2A, PRRG4, SPRR2C, TMEM79, RP11-255A11.4, FAM110C, CLCA2, KRT16,
NECTIN4, RP11-81M19.3, TACSTD2, HMGA1P5, SYTL1, KRT4, SDR9C7, GBP6, KLK12, LTB4R2, SERPINB13, NOTCH3, CNFN, AC007064.22, EPHA2, SERPINB3, EPHA1, KRT16P3, FABP5, IKZF2, SPRR1B, LIPM, PLA2G4B, MT4, TIMM9P1,
ARHGEF4, AQP7P2, ZBTB7B, LIPK, SLC39A2, ABT1P1, S100A2, WFDC5, KRT33A, PKP1, CSTB, SPRR2E, C15orf62, SCNN1B, SACK1G, S100A14, ECM1, DSG4, ADGRF4, OR7M1P, POLR2MP1, DUOXA1, BCL2L10, KRT32, IL36R,
RP1-85D24.1, NLRX1, SERPINB4, RNF222, NEBL, S100A8, ERHP2, H4C14, RP11-241F15.3, HES2, ERBB2, FUT3, KLK8, ZNF185, RARG, IQSEC3P1, CALML5, ARF1P2, KRT14, EHF, RP11-846F4.10, MAP3K6, CEACAM6, S100A7, RPL17P11,
PDZK1IP1, RP11-214J9.1, CES2, RP11-12D5.6, IL9, CYP4B1, RP11-25J3.2, EPS8L2, RP11-116K4.1, EPHX3, CTD-2024I7.1, GIPC1, AC114812.9, CRNN, TAS2R60, PLA2G4F, KB-1562D12.3, BNIP3P39, SLAMF6P1, C6orf132, CTC-470E21.1, CLTB, RNASEH2CP1, JUP, POLR2KP1,
PLEKHN1, RRAD, SERPINB1, ITPKC, CIMAP2, TMPRSS11E, PTK6, TMPRSS4, PGD, GGT6, RP11-321E8.8, CRABP2, HOPX, SMIM11P1, EVPLL, FOXD4L4, RP11-116B19.2, RP11-434D2.10, TOM1, LAD1, MAL, MTRF1LP2, AKR1B10, EPGN, TENT5B,
MARCKSL1P1, SPNS2, NECTIN1, OTOP1, CEACAM7, DAPL1, PPP1R13L, MZT1P1, ITPRIP, RP1-267D11.1, KRT24, KLK10, BDH1, GRK6P1, PPP2R2C, RAB10, NOD2, PLCH2, DBNL, MXD1, XDH, CDKN2B, PHLDB3, TNFRSF25, RP11-272L13.4,
CLCN1, RP11-347C18.4, NHLH2, KLK5, ANXA1, BHLHE40, SEMA3F, TIAM1, TTC9, KCNK7, GABRE, RP11-680L20.1, AKR1C2, CTD-2272D18.2, RAB25, DSG1, ABTB3, HS3ST3A1, RPS29P22, PGM2, ENDOU, BRWD1P3, RPL23AP40, CEACAM1, AL590762.10
